# RNA lariat debranching enzyme activity

Organism: Rattus norvegicus
Source: Gene Ontology annotations
Aspect: molecular function
Evidence codes: IEA electronic annotation; ISO sequence orthology

Catalysis of the hydrolysis of branched RNA structures that contain vicinal 2'-5'- and 3'-5'-phosphodiester bonds at a branch point nucleotide.

Genes annotated directly (1):
- Dbr1 (debranching RNA lariats 1): enables, IEA; ISO

Identifier: GO:0008419
Parent terms: is a RNA endonuclease activity producing 5'-phosphomonoesters, hydrolytic mechanism
